# glioblastoma proneural subtype

Organism: Xenopus laevis
Source: Alliance of Genome Resources disease annotations
Evidence codes: IEA electronic annotation

A glioblastoma that is characterized by IDH1 and p53 mutations and Platelet Derived Growth Factor A amplification.

Associated genes (1):
- rb1.S (retinoblastoma 1 S homeolog): marker via orthology, IEA based on RB1 (Hsa)

Identifier: DOID:0050804
Parent terms: is a glioblastoma
